Organism: Caenorhabditis elegans
Source: Gene Ontology annotations
Aspect: molecular function
Evidence codes: IBA biological aspect of ancestor; IEA electronic annotation

Genes annotated directly (3):
- pezo-1: enables, IEA
- tmc-1 (Transmembrane channel-like protein 1): enables, IBA
- tmc-2 (TMC domain-containing protein;Transmembrane channel-like protein 2): enables, IBA

GO term: mechanosensitive monoatomic ion channel activity
Enables the transmembrane transfer of an monoatomic ion by a channel that opens in response to a mechanical stress.
Identifier: GO:0008381
Synonyms: mechanically gated channel activity; mechanically-gated channel activity; mechanically-gated ion channel activity
Parent terms: is a monoatomic ion channel activity; is a gated channel activity
Child terms with annotated genes: mechanosensitive monoatomic cation channel activity (1)
